Organism: Mus musculus
Source: Mouse Genome Informatics, Mammalian Phenotype annotations of single-gene genotypes

Genes whose perturbation gives this phenotype (116):
- Alkbh1 (alkB homolog 1, histone H2A dioxygenase): Alkbh1<tm1.1Lpkn>/Alkbh1<tm1.1Lpkn> PMID:18163532
- Anks6 (ankyrin repeat and sterile alpha motif domain containing 6): Anks6<tm1b(KOMP)Wtsi>/Anks6<tm1b(KOMP)Wtsi>
- Asap1 (ArfGAP with SH3 domain, ankyrin repeat and PH domain1): Asap1<Gt(RRS873)Byg>/Asap1<Gt(RRS873)Byg> PMID:31246957
- Atmin (ATM interactor): Atmin<tm1.1Jhh>/Atmin<tm1.1Jhh> PMID:20975950
- Atxn2l (ataxin 2-like): Atxn2l<em1Aub>/Atxn2l<em1Aub> PMID:32698485
- Bicra (BRD4 interacting chromatin remodeling complex associated protein): Bicra<em1Hzhg>/Bicra<em1Hzhg> PMID:36745292; Bicra<em2Hzhg>/Bicra<em2Hzhg> PMID:36745292
- Birc6 (baculoviral IAP repeat-containing 6): Birc6<tm1Sjen>/Birc6<tm1Sjen> PMID:15485903
- Brca2 (breast cancer 2, early onset): Brca2<tm1Cbl>/Brca2<tm1Cbl> PMID:9398843
- Brd2 (bromodomain containing 2): Brd2<em1(IMPC)Wtsi>/Brd2<em1(IMPC)Wtsi>
- Brd7 (bromodomain containing 7): Brd7<tm2a(EUCOMM)Wtsi>/Brd7<tm2a(EUCOMM)Wtsi> PMID:27444544
- Casc3 (exon junction complex subunit): Casc3<Gt(RRU345)Byg>/Casc3<Gt(RRU345)Byg> PMID:27780844; Casc3<Gt(RRU345)Byg>/Casc3<tm1(KOMP)Vlcg> PMID:27780844
- Cdk10 (cyclin dependent kinase 10): Cdk10<tm1.2Kald>/Cdk10<tm1.2Kald> PMID:28886341
- Cdk5rap3 (CDK5 regulatory subunit associated protein 3): Cdk5rap3<tm1b(EUCOMM)Hmgu>/Cdk5rap3<tm1b(EUCOMM)Hmgu> PMID:30635284
- Celf1 (CUGBP, Elav-like family member 1): Celf1<tm1Cba>/Celf1<tm1Cba> PMID:17130239
- Celf4 (CUGBP, Elav-like family member 4): Celf4<tm1a(EUCOMM)Wtsi>/Celf4<tm1a(EUCOMM)Wtsi>
- Cert1 (ceramide transporter 1): Cert1<tm1a(KOMP)Wtsi>/Cert1<tm1a(KOMP)Wtsi>
- Chd2 (chromodomain helicase DNA binding protein 2): Chd2<Gt(RRBO46)Byg>/Chd2<Gt(RRBO46)Byg> PMID:16810678
- Chtop (chromatin target of PRMT1): Chtop<tm1a(EUCOMM)Wtsi>/Chtop<tm1a(EUCOMM)Wtsi>
- Crtap (cartilage associated protein): Crtap<tm1Brle>/Crtap<tm1Brle> PMID:17055431
- Csf2 (colony stimulating factor 2 (granulocyte-macrophage)): Csf2<tm1Ard>/Csf2<tm1Ard> PMID:9915988
- Cul4b (cullin 4B): Cul4b<tm1.1Yxg>/Cul4b<+> PMID:22606329
- Cul7 (cullin 7): Cul7<tm1Zqp>/Cul7<tm1Zqp> PMID:18498745
- Dhcr7 (7-dehydrocholesterol reductase): Dhcr7<tm1Fdp>/Dhcr7<tm1Fdp> PMID:11230174; Dhcr7<tm1Gst>/Dhcr7<tm1Gst> PMID:15005800
- Dhrs3 (dehydrogenase/reductase 3): Dhrs3<tm1Lex>/Dhrs3<tm1Lex> PMID:24005908
- Dlg1 (discs large MAGUK scaffold protein 1): Dlg1<Gt(gt1.8geo)1Ber>/Dlg1<Gt(gt1.8geo)1Ber> PMID:11238884
- Dlk1 (delta like non-canonical Notch ligand 1): Dlk1<tm1Hsul>/Dlk1<tm1Hsul> PMID:12101250
- Dnttip1 (deoxynucleotidyltransferase, terminal, interacting protein 1): Dnttip1<em1Shmc>/Dnttip1<em1Shmc> PMID:32591534
- Eef2 (eukaryotic translation elongation factor 2): Eef2<tm1.1Lepp>/Eef2<tm1.1Lepp> PMID:22869748
- Elp1 (elongator complex protein 1): Elp1<tm1.2Id>/Elp1<tm1.2Id> PMID:22922231; Elp1<tm1.1Id>/Elp1<tm1.2Id> PMID:22922231
- Ercc1 (excision repair cross-complementing rodent repair deficiency, complementation group 1): Ercc1<tm1Jhjh>/Ercc1<tm1Jhjh> PMID:17183314
- Esx1 (extraembryonic, spermatogenesis, homeobox 1): Esx1<tm1Bhr>/Esx1<tm1Bhr> PMID:9806555; Esx1<tm1Bhr>/Y PMID:9806555; Esx1<tm1Bhr>/Esx1<+> PMID:9806555
- Fancd2 (Fanconi anemia, complementation group D2): Fancd2<tm1Hou>/Fancd2<tm1Hou> PMID:12893777; Fancd2<Gt(OST57859)Lex>/Fancd2<Gt(OST57859)Lex> PMID:19217432
- Fbxl12 (F-box and leucine-rich repeat protein 12): Fbxl12<tm1Kei>/Fbxl12<tm1Kei> PMID:26124079
- Fgf8 (fibroblast growth factor 8): Fgf8<tm1Mrc>/Fgf8<tm3Mrc> PMID:14623825
- Fgfrl1 (fibroblast growth factor receptor-like 1): Fgfrl1<tm1.1Ptew>/Fgfrl1<tm1.1Ptew> PMID:19383940
- Foxj1 (forkhead box J1): Foxj1<tm1Bph>/Foxj1<tm1Bph> PMID:9739041
- Fst (follistatin): Fst<tm1Zuk>/Fst<tm1Zuk> PMID:7885475
- Gab1 (growth factor receptor bound protein 2-associated protein 1): Gab1<tm1Wbm>/Gab1<tm1Wbm> PMID:10995442
- Gcn1 (GCN1 activator of EIF2AK4): Gcn1<em2Itohk>/Gcn1<em2Itohk> PMID:32324833
- Ghr (growth hormone receptor): Ghr<tm1Jjk>/Ghr<tm1Jjk> PMID:10342852
- Gins3 (GINS complex subunit 3): Gins3<em1Pcamp>/Gins3<em1Pcamp> PMID:35603789
- Gjb2 (gap junction protein, beta 2): Gjb2<tm1Mony>/Gjb2<tm1Mony> PMID:14686892
- Grhl3 (grainyhead like transcription factor 3): Grhl3<ct>/Grhl3<ct> PMID:7119666
- Grk2 (G protein-coupled receptor kinase 2): Grk2<tm1Mca>/Grk2<tm1Mca> PMID:8917529
- Hnrnpd (heterogeneous nuclear ribonucleoprotein D): Hnrnpd<tm1Rjsc>/Hnrnpd<tm1Rjsc> PMID:17085481
- Hsd17b2 (hydroxysteroid (17-beta) dehydrogenase 2): Hsd17b2<tm1Mpo>/Hsd17b2<tm1Mpo> PMID:18048640
- Ift25 (intraflagellar transport 25): Ift25<tm1a(EUCOMM)Wtsi>/Ift25<tm1a(EUCOMM)Wtsi> PMID:22595669; Ift25<tm1b(EUCOMM)Wtsi>/Ift25<tm1b(EUCOMM)Wtsi> PMID:22595669
- Igf2 (insulin-like growth factor 2): Igf2<tm1Snha>/Igf2<+> PMID:21148188
- Igf2bp1 (insulin-like growth factor 2 mRNA binding protein 1): Igf2bp1<Gt(OST33739)Lex>/Igf2bp1<Gt(OST33739)Lex> PMID:15121863
- Inf2 (inverted formin, FH2 and WH2 domain containing): Inf2<tm1.1(KOMP)Vlcg>/Inf2<tm1.1(KOMP)Vlcg> PMID:29309034
- Irs1 (insulin receptor substrate 1): Irs1<tm1Tka>/Irs1<tm1Tka> PMID:7969452
- Jarid2 (jumonji and AT-rich interaction domain containing 2): Jarid2<jumonji>/Jarid2<jumonji> PMID:9376320
- Jmjd6 (jumonji domain containing 6): Jmjd6<tm1Gbf>/Jmjd6<tm1Gbf> PMID:15345036
- Kif20b (kinesin family member 20B): Kif20b<ddvl>/Kif20b<ddvl> PMID:29208648
- Kras (Kras proto-oncogene, GTPase): Kras<tm1Tyj>/Kras<tm1Tyj> PMID:9334313
- Mad2l1bp (MAD2L1 binding protein): Mad2l1bp<tm1.2Itl>/Mad2l1bp<tm1.2Itl> PMID:27374329
- Maml1 (mastermind like transcriptional coactivator 1): Maml1<tm1Lizw>/Maml1<tm1Lizw> PMID:16510869
- Manf (mesencephalic astrocyte-derived neurotrophic factor): Manf<tm1a(KOMP)Wtsi>/Manf<tm1a(KOMP)Wtsi> PMID:24726366
- Maz (MYC-associated zinc finger protein (purine-binding transcription factor)): Maz<em#Mhll>/Maz<em#Mhll> PMID:29432158
- Mcm4 (minichromosome maintenance complex component 4): Mcm4<chaos3>/Mcm4<Gt(RRE056)Byg> PMID:17143284
- Meg3 (maternally expressed 3): Meg3<Gt(pGTi)216Gos>/Meg3<Gt(pGTi)216Gos> PMID:8903723; Meg3<Gt(pGTi)216Gos>/Meg3<+> PMID:8903723
- Mideas (mitotic deacetylase associated SANT domain protein): Mideas<em1Shmc>/Mideas<em1Shmc> PMID:32591534
- Minute (minute imprinted gene in the Igf2 region): Minute/Minute<+> PMID:11001929
- Mir127 (microRNA 127): Mir127<tm1.1Acfs>/Mir127<+> PMID:26138477
- Mitf (melanogenesis associated transcription factor): Mitf<mi-vit>/Mitf<mi-vit> PMID:8631625
- mt-Rnr2 (16S rRNA, mitochondrial): mt-Rnr2<m1Dwa> PMID:11106380
- Nabp2 (nucleic acid binding protein 2): Nabp2<tm1.2Nfel>/Nabp2<tm1.2Nfel> PMID:22940690
- Nedd4 (neural precursor cell expressed, developmentally down-regulated 4): Nedd4<tm2Bros>/Nedd4<tm2Bros> PMID:20159449; Nedd4<Gt(XA209)Byg>/Nedd4<Gt(XA209)Byg> PMID:35075134
- Nos3 (nitric oxide synthase 3, endothelial cell): Nos3<tm1Unc>/Nos3<tm1Unc> PMID:15016731
- Npat (nuclear protein in the AT region): Npat<tm1b(EUCOMM)Wtsi>/Npat<tm1b(EUCOMM)Wtsi>
- Nubp2 (nucleotide binding protein 2): Nubp2<dor>/Nubp2<dor> PMID:31733190
- Onecut1 (one cut domain, family member 1): Onecut1<tm1Flem>/Onecut1<tm1Flem> PMID:10825208
- Pak1ip1 (PAK1 interacting protein 1): Pak1ip1<mray>/Pak1ip1<mray> PMID:23935987
- Pdgfa (platelet derived growth factor, alpha): Pdgfa<tm1Cbet>/Pdgfa<tm1Cbet> PMID:8681381
- Pds5a (PDS5 cohesin associated factor A): Pds5a<tm1.1Alos>/Pds5a<tm1.1Alos> PMID:24141881
- Pds5b (PDS5 cohesin associated factor B): Pds5b<tm1Jmi>/Pds5b<tm1Jmi> PMID:17652350
- Picalm (phosphatidylinositol binding clathrin assembly protein): Picalm<tm1Towa>/Picalm<tm1Towa> PMID:22363754
- Pik3ca (phosphatidylinositol-4,5-bisphosphate 3-kinase catalytic subunit alpha): Pik3ca<tm1Bvan>/Pik3ca<+> PMID:16625210
- Psat1 (phosphoserine aminotransferase 1): Psat1<tm1a(KOMP)Wtsi>/Psat1<tm1a(KOMP)Wtsi> PMID:23870131
- Psen1 (presenilin 1): Psen1<tm1Bdes>/Psen1<tm1Bdes> PMID:9450754
- Psmf1 (proteasome (prosome, macropain) inhibitor subunit 1): Psmf1<em1Hs>/Psmf1<em1Hs> PMID:31754024
- Psph (phosphoserine phosphatase): Psph<tm1a(EUCOMM)Hmgu>/Psph<tm1a(EUCOMM)Hmgu>
- Ptges3 (prostaglandin E synthase 3): Ptges3<tm1Nkt>/Ptges3<tm1Nkt> PMID:17719010
- Rad23b (RAD23 homolog B, nucleotide excision repair protein): Rad23b<tm1Gvh>/Rad23b<tm1Gvh> PMID:11809813
- Rgcc (regulator of cell cycle): Rgcc<tm1(KOMP)Wtsi>/Rgcc<tm1(KOMP)Wtsi> PMID:23695833
- Rpl5 (ribosomal protein L5): Rpl5<Skax23-Jus>/Rpl5<+> PMID:34464976
- Rpsa (ribosomal protein SA): Rpsa<tm1Ells>/Rpsa<+>
- Rtl1 (retrotransposon Gaglike 1): Rtl1<tm1Fuis>/Rtl1<+> PMID:18176565
- Ryr1 (ryanodine receptor 1, skeletal muscle): Ryr1<tm1.1Dhm>/Ryr1<tm1.1Dhm> PMID:18003898
- Ryr2 (ryanodine receptor 2, cardiac): Ryr2<tm2Amks>/Ryr2<tm2Amks> PMID:18483626
- Samd1 (sterile alpha motif domain containing 1): Samd1<tm1Pfi>/Samd1<tm1Pfi> PMID:36810619
- Sav1 (salvador family WW domain containing 1): Sav1<tm1Dlim>/Sav1<tm1Dlim> PMID:18369314
- Sc5d (sterol-C5-desaturase): Sc5d<tm1Fdp>/Sc5d<tm1Fdp> PMID:12812989
- Setd5 (SET domain containing 5): Setd5<tm1a(EUCOMM)Wtsi>/Setd5<+>
- Sh3pxd2a (SH3 and PX domains 2A): Sh3pxd2a<tm1b(EUCOMM)Wtsi>/Sh3pxd2a<tm1b(EUCOMM)Wtsi>
- Shh (sonic hedgehog signaling molecule): Shh<tm1Chg>/Shh<tm1Chg> PMID:8837770
- Sin3b (transcriptional regulator, SIN3B (yeast)): Sin3b<tm1.2Rdp>/Sin3b<tm1.2Rdp> PMID:18332431
- Slc43a2 (solute carrier family 43, member 2): Slc43a2<Gt(258C1)Cmhd>/Slc43a2<Gt(258C1)Cmhd> PMID:25480797
- Smg9 (SMG9 nonsense mediated mRNA decay factor): Smg9<em1(IMPC)J>/Smg9<em1(IMPC)J> PMID:27018474
- Smpd3 (sphingomyelin phosphodiesterase 3, neutral): Smpd3<tm1Wst>/Smpd3<tm1Wst> PMID:15764706
- Sp2 (Sp2 transcription factor): Sp2<tm1Sus>/Sp2<tm1Sus> PMID:20221402
- Srsf10 (serine and arginine-rich splicing factor 10): Srsf10<tm1Jalm>/Srsf10<tm1Jalm> PMID:19386262
- Ssr2 (signal sequence receptor, beta): Ssr2<tm1b(EUCOMM)Wtsi>/Ssr2<tm1b(EUCOMM)Wtsi>
- Ssr3 (signal sequence receptor, gamma): Ssr3<tm1Ryn>/Ssr3<tm1Ryn> PMID:21246656
- Stat3 (signal transducer and activator of transcription 3): Stat3<tm1Dnl>/Stat3<tm1Dlv> PMID:14673173
- Synb (syncytin b): Synb<tm1.2Ics>/Synb<tm1.2Ics> PMID:22032925
- Tbp (TATA box binding protein): Tbp<tm1.1Ees>/Tbp<tm1.1Ees> PMID:12150996; Tbp<tm1.1Ees>/Tbp<+> PMID:12150996
- Tmem94 (transmembrane protein 94): Tmem94<em1Mcvm>/Tmem94<em1Mcvm> PMID:30526868
- Utf1 (undifferentiated embryonic cell transcription factor 1): Utf1<tm1Okud>/Utf1<tm1Okud> PMID:23874519
- Vangl2 (VANGL planar cell polarity 2): Vangl2<M1Yzcm>/Vangl2<+> PMID:23359061
- Vps25 (vacuolar protein sorting 25): Vps25<m1Lis>/Vps25<tm1(KOMP)Vlcg> PMID:25373905
- Wdr62 (WD repeat domain 62): Wdr62<Gt(AF0003)Wtsi>/Wdr62<Gt(AF0003)Wtsi> PMID:24875059
- Xpa (xeroderma pigmentosum, complementation group A): Xpa<tm1Hvs>/Xpa<tm1Hvs> PMID:7675086
- Xrcc4 (X-ray repair complementing 4): Xrcc4<tm1Fwa>/Xrcc4<tm1Fwa> PMID:9875844
- Xrcc5 (X-ray repair complementing 5): Xrcc5<tm1Nus>/Xrcc5<tm1Nus> PMID:12531386
- Zeb1 (zinc finger E-box binding homeobox 1): Zeb1<tm2Yhi>/Zeb1<tm2Yhi> PMID:9389660; Zeb1<tm1.2Mpst>/Zeb1<tm1.2Mpst> PMID:28176446

Phenotype: fetal growth retardation
slow or limited development during the fetal period (sensu Mus: from E14 through birth)
Identifier: MP:0004201
Synonyms: foetal growth retardation
Parent terms: is a abnormal fetal growth/weight/body size; is a prenatal growth retardation
